# arachidonate secretion

Organism: Bos taurus
Source: Gene Ontology annotations
Aspect: biological process
Evidence codes: IEA electronic annotation

The controlled release of arachidonic acid from a cell or a tissue.

Genes annotated directly: involved in, IEA (21):
- ACE (angiotensin I converting enzyme)
- CASP6 (caspase 6)
- DRD2 (dopamine receptor D2)
- DRD3 (dopamine receptor D3)
- DRD4 (dopamine receptor D4)
- LOC112443425 (group IID secretory phospholipase A2-like)
- LOC507201 (phospholipase A2, group IIA (platelets, synovial fluid))
- LOC521383 (phospholipase A2, group IIA (platelets, synovial fluid))
- LOC613966 (group 10 secretory phospholipase A2)
- LOC615045 (phospholipase A2, membrane associated)
- OC90 (otoconin 90)
- PLA2G12B (phospholipase A2 group XIIB)
- PLA2G1B (phospholipase A2 group IB)
- PLA2G2C (phospholipase A2 group IIC)
- PLA2G2D3 (calcium-dependent phospholipase A2 PLA2G2D3)
- PLA2G2D4 (calcium-dependent phospholipase A2 PLA2G2D4)
- PLA2G2E (phospholipase A2 group IIE)
- PLA2G2F (phospholipase A2 group IIF)
- PLA2G3 (phospholipase A2 group III)
- PLA2G5 (phospholipase A2 group V)
- PROCA1 (protein interacting with cyclin A1)

Identifier: GO:0050482
Synonyms: arachidonic acid secretion
Parent terms: is a icosanoid secretion; is a arachidonate transport
